Organism: Homo sapiens
Source: Harmonizome dataset Reactome Pathways 2024
Set type: pathway
Association: protein-pathway associations from curated pathways
Measurement: association by literature curation

Genes (11):
ITPR2, PPP3CA, NFATC2, ITPR3, PPP3R1, CALM1, ITPR1, PPP3CB, NFATC1, AHCYL1, NFATC3

Set: CLEC7A (Dectin-1) induces NFAT activation
Link: https://reactome.org/PathwayBrowser/#/R-HSA-5607763
